WP_NOD_LIKE_RECEPTOR_NLR_SIGNALING
Homo sapiens, MSigDB 2026.2.Hs, WikiPathways

Nod like receptor NLR signaling

Exact source: WP288

Members (9):
CD40, CHUK, EPHB2, ERBIN, IKBKB, IKBKG, MAP3K7, MAPK8, RELA
